LKB1 signaling events
Homo sapiens, Harmonizome dataset PID Pathways

Link: http://public.ndexbio.org/#/network/4623bf6d-6194-11e5-8ac5-06603eb7f303
Set type: pathway
Association: protein-pathway associations from curated pathways
Measurement: association by literature curation

Genes (45):
YWHAZ, CDC37, TSC1, SMAD4, ESR1, PRKAA1, CTSD, STK11IP, TP53, STK11, SFN, RPTOR, MLST8, MYC, YWHAG, PRKACA, CRTC2, CAB39, BRSK1, GSK3B, SIK2, CREB1, YWHAH, STRADB, MTOR,
SMARCD3, HSP90AA1, ETV4, PRKAA2, MARK2, STRADA, MARK4, MAP2, PRKAG1, SIK3, YWHAE, PSEN2, TSC2, BRSK2, AKT1S1, STK26, EZR, YWHAQ, PRKAB1, YWHAB
